microRNA set: long-chain fatty acid catabolic process (GO:0042758)
Species: Mus musculus
Database: miEAA, GO Annotations indirect mature

microRNAs (6):
mmu-miR-541-5p, mmu-miR-34b-5p, mmu-miR-5098, mmu-miR-24-3p, mmu-miR-331-5p, mmu-miR-9-5p
